microRNA set: APMAP
Species: Homo sapiens
Database: miEAA, NPInter mature

microRNAs (2):
- hsa-miR-199a-3p
- hsa-miR-199b-3p
